# 46,XY sex reversal 5

Organism: Xenopus laevis
Source: Alliance of Genome Resources disease annotations
Evidence codes: IEA electronic annotation

A 46 XY sex reversal characterized by an XY karyotype, phenotypically female genitalia and failure to develop secondary sexual characteristics at puberty including menstruation that has material basis in homozygous or compound heterozygous mutation in the CBX2 gene on chromosome 17q25.3.

Associated genes (2):
- cbx2.L (chromobox 2 L homeolog): implicated via orthology, IEA based on CBX2 (Hsa)
- cbx2.S (chromobox 2 S homeolog): implicated via orthology, IEA based on CBX2 (Hsa)

Identifier: DOID:0111776
Synonyms: 46,Xy Gonadal Dysgenesis, Complete, Cbx2-Related; 46,XY SEX REVERSAL, CBX2-RELATED; CBX2-RELATED CONDITION; Disorder Of Sex Development, 46,Xy, Cbx2-Related; SRXY5; XY sex reversal, CBX2-related
Parent terms: is a autosomal recessive disease; is a 46,XY complete gonadal dysgenesis
